GO term: zeta DNA polymerase complex
Species: Rattus norvegicus
Database: Gene Ontology annotations
Description: A heterodimeric DNA polymerase complex that catalyzes error-prone DNA synthesis in contexts such as translesion synthesis and double-stranded break repair. First characterized in Saccharomyces, in which the subunits are Rev3p and Rev7p; a third protein, Rev1p, is often associated with the polymerase dimer.
Identifier: GO:0016035
Parent terms: is a DNA polymerase complex
Aspect: cellular component
Evidence codes: IBA biological aspect of ancestor; IEA electronic annotation; ISO sequence orthology; ISS sequence or structural similarity

Genes annotated directly (4):
- Mad2l2 (mitotic arrest deficient 2 like 2): part of, ISS; IBA; ISO
- Pold2 (DNA polymerase delta 2, accessory subunit): part of, ISO
- Pold3 (DNA polymerase delta 3, accessory subunit): part of, ISO
- Rev3l (REV3 like, DNA directed polymerase zeta catalytic subunit): part of, IEA; IBA; ISO
